# FAD transmembrane transporter activity

Organism: Homo sapiens
Source: Gene Ontology annotations
Aspect: molecular function
Evidence codes: IBA biological aspect of ancestor; IDA direct assay; IEA electronic annotation; IMP mutant phenotype

Enables the directed movement of flavin-adenine dinucleotide (FAD) from one side of a membrane to the other. FAD forms the coenzyme of the prosthetic group of various flavoprotein oxidoreductase enzymes, in which it functions as an electron acceptor by being reversibly converted to its reduced form.

Genes annotated directly (2):
- SLC25A32 (solute carrier family 25 member 32): enables, IMP PMID:35727412; IBA; IEA
- SLC25A17 (solute carrier family 25 member 17): enables, IDA PMID:22185573; IBA

Identifier: GO:0015230
Synonyms: flavin adenine dinucleotide transmembrane transporter activity; flavin-adenine dinucleotide transmembrane transporter activity
Parent terms: is a nucleotide transmembrane transporter activity
